Organism: Homo sapiens
Source: Enrichr library Cancer Cell Line Encyclopedia
Set type: genes highly expressed in a cancer cell line relative to other lines
Resource: https://portals.broadinstitute.org/ccle/home

Genes (149):
A4GALT, AAK1, ABCC1, ABCC5, ADAM23, ADCY8, ADH7, ALDH3A1, ALOX12, ANKRD26P3, ARHGEF26-AS1, ARTN, ATP12A, ATP1B3, C6orf15, CABYR, CALML3, CAPNS2, CCDC190, CFAP251, CHGB, CLCA2, CLDN8, CLEC2L, CLSTN2,
CNGB3, CXCL14, CYP4F11, CYP4F2, DGKG, DKFZP434J0226, DMRT2, DMRT3, DSC3, DSG3, DUOX1, DUOX2, EFS, EGFL6, ENTPD3, ERC2, ERC2-IT1, FAM227B, FAT2, FETUB, FMO9P, FOLH1, FOXE1, FOXN1, FREM2,
FZD10, GABRB1, GABRR1, GAST, GBP6, GLS2, GPR50, GRHL3, GSR, H2AP, HAP1, HRG, IGFL1, JAKMIP2, JAKMIP3, JMJD7, JPH3, KLK10, KLK11, KLK13, KREMEN1, KRT16, KRT5, KRT6A, KRT6B,
KRT74, KRT77, LGR6, LINC02875, LOC100286922, LOC100506374, LOC100506714, LOC100507274, LOC100652994, LOC219347, LOC339400, LOC390940, LRRC4, LSAMP-AS1, LY6G6C, LYPD3, MAGEA11, MPPED1, MYH14, NECAB2, NEFM, NMNAT3, NMRAL2P, NOS1, NOXRED1,
NTRK2, OR2J3, OSGIN1, OXGR1, PANX2, PCDH19, PDE6G, PI3, PKP1, PRM2, PSPN, QRFPR, RAPGEFL1, RASSF9, RGS6, RNF217-AS1, SACK1B, SCAMP1, SDK1, SENP2, SERPINB11, SERPINB13, SERPINB3, SESN3, SH3GL3,
SLC7A8, SLC9A9, SMG7, SMOC2, SOST, SOX14, SOX2, SPRR3, STON2, STOX1, STXBP5L, SUSD4, TET3, TMEM116, TMEM63C, TMPRSS11D, TP63, TPRG1, TREML3P, TREML4, TSPAN18, UGT1A8, VSNL1, ZNF750

Set: SNU503 LARGE INTESTINE
